mir1228
Homo sapiens, Harmonizome dataset GeneRIF Biological Term Annotations

microRNA 1228. microRNAs (miRNAs) are short (20-24 nt) non-coding RNAs that are involved in post-transcriptional regulation of gene expression in multicellular organisms by affecting both the stability and translation of mRNAs. miRNAs are transcribed by RNA polymerase II as part of capped and polyadenylated primary transcripts (pri-miRNAs) that can be either protein-coding or non-coding. The primary transcript is cleaved by the Drosha ribonuclease III enzyme to produce an approximately 70-nt stem-loop precursor miRNA (pre-miRNA), which is further cleaved by the cytoplasmic Dicer ribonuclease to generate the mature miRNA and antisense miRNA star (miRNA*) products. The mature miRNA is incorporated into a RNA-induced silencing complex (RISC), which recognizes target mRNAs through imperfect base pairing with the miRNA and most commonly results in translational inhibition or destabilization of the target mRNA. The RefSeq represents the predicted microRNA stem-loop. [provided by RefSeq, Sep 2009] (NCBI Entrez Gene Database, 100302201)

Set type: biological term
Association: gene-biological term associations from literature-supported statements describing functions of genes
Measurement: association by literature curation

Genes (4):
MIR637 MOAP1 TP53 MIR1228
